myelencephalon basal plate
Mus musculus, Alliance of Genome Resources curated wild-type expression

Identifier: EMAPA:17088
Parent terms: is a hindbrain basal plate; part of myelencephalon lateral wall
Child terms with annotated genes: myelencephalon basal plate mantle layer (1); myelencephalon basal plate ventricular layer (1)
Aspect: anatomical structure

Genes expressed here (4):
- Ascl1 (achaete-scute family bHLH transcription factor 1): (TS19, RNA in situ) PMID:20058311
- App (amyloid beta precursor protein): (TS19, immunohistochemistry) PMID:8207383
- Otx2 (orthodenticle homeobox 2): (TS18, immunohistochemistry) PMID:9753681
- Map2 (microtubule-associated protein 2): (TS19, immunohistochemistry) PMID:8207383

Further genes annotated to more specific terms (2):
Htr2c Mybl1
